MOGAT1 (Homo sapiens): relations recorded in curated interaction databases

MOGAT1 interacts with POTEE (BioGRID) [PMID 33961781].